Organism: Homo sapiens
Source: ChEA3 tissue library, colon
Content: genes co-expressed with the factor in samples of this tissue

Co-expressed genes (300):
KIR3DX1, HNRNPA1P54, NPFFR1, KIF6, OLA1P3, KLRD1, FAM228B, UNC80, CFAP221, PKD1L2, PCDHA9, MAS1, GALR1, CLN5, CCDC122, KCNA7, C2orf81, ZNF382, OPRM1, HTN1, AC008072.1, ZNF445, FGF13, TOGARAM2, KYNU,
SSTR2, EPPIN, TRMT9B, LDHAL6CP, SCAND2P, STK33, KCNB1, ZNF234, ZNF542P, EFCAB6, YWHAQP5, ZNF527, ERVW-1, ADAM32, ZNF471, CCDC30, CYB5R5, DENND2C, ZDHHC15, ZNF99, CTCFL, INTU, CTD-2554C21.2, MCF2L2, POTEC,
MPPED2, TYR, AGBL1, UNC13C, PLEKHD1, PARP15, APOL4, LIN28A, GADL1, RILPL1, POU5F2, CFAP251, ZNF726, ZNF419, FAM241A, TTC7B, FRRS1L, MTRFR, PGBD4, ZNF568, SPATA6L, ADGRD2, PLA2G2C, CCDC169, HRH4,
SCRG1, TNFRSF9, RPS6KA5, LCLAT1, SLC1A6, CCDC144A, SLC7A14, CYP46A1, RP5-1000K24.2, GPR137C, PCDHA4, DSCAM, TERB1, HTRA4, OR7D2, C2orf92, ZNF26, ZNF562, AL023806.1, SHISA9, CYP4F8, CNTNAP4, TIGD1, ZC3H11D, CFAP69,
ZNF780A, WTIP, DRC8, SLC35E3, SAG, GTF2IP7, CIMIP5, RGSL1, FRMPD2, SLC4A5, GRM6, ZNF626, FBXO48, AKR1B15, USP8, RDH16, RP11-362F19.2, ZNF470, TMC2, SLFN12L, ASPA, MGAT4C, ZNF891, CACNA1A, TMEM116,
TMPRSS11B, FBXO15, KCNMB3, SFXN2, PTPRT, GTF2IP11, GVQW1, ATXN3, TCTN1, ST8SIA5, OPA3, SEC14L6, TRIM73, FRK, CCDC125, RP11-368M16.7, SPTLC3, PCDHGA8, ATP6V0A2, ZNF493, MRLN, FAM221A, RP11-31K23.1, RP11-169L17.3, SLC22A2,
TRAPPC3L, A2ML1, ZNF480, HTN3, CFAP74, GLIPR1L2, MLANA, ACBD7, ZSCAN30, CIROZ, AP003068.18, TMEM192, CEACAM22P, PUS7L, CREG2, EFCAB3, SLC4A8, WDPCP, SZT2, CDC20B, ZNF37BP, RNF125, AP002962.1, FAM153B, PPP5D1P,
CSMD3, PLEKHA5, NTRK3, FBXO40, CDH12, MYLK3, TPH2, ANKRD30A, ZFP82, AC008132.13, SRD5A1, NANOG, CACNB4, AP006285.1, AP006285.2, CASP14, PDE11A, RP11-354K4.1, L2HGDH, ZNF383, LINC02898, MTO1, ZKSCAN3, TCAF2, CHRM5,
FTO, ZNF670-ZNF695, RP11-9J18.1, HELB, TTC34, RP11-484L7.2, SCD5, PIWIL3, RP11-307A17.2, WDR31, PLA2G4D, SRARP, ASB3, BSND, DMAC2L, VWA5B1, RPS4XP5, CPAMD8, RPAP2, KCNG4, TPTE, NXNL2, ZNF333, INO80C, ZNF850,
TCF23, ZNF793, IQCF3, LDHAL6A, KIAA2012, EFCAB12, KCNV1, RP11-805L22.2, CTC-539A10.7, NEGR1, RP1-34L19.1, TEX9, SULT1C5P, ZNF554, NTMT2, CNDP1, DYNAP, CYP1A2, SLITRK5, AC000367.1, MORN3, PRND, PDE4DIP, IDO2, C8orf34,
PINLYP, CCL16, CNTN6, RPL21P135, ZNF774, HNRNPA1P40, RP11-386I23.1, GDPD4, ARL10, SLC12A3, SV2C, RP11-455G16.1, MAGI2, CEP126, TYW5, TMEM213, RP13-580B18.1, FAM110D, ZFP14, RP11-44F14.1, CDH7, RP11-231P20.2, GOLGA8G, VWA3B, ANKRD20A3P,
SLC16A10, PGBD2, DNMT3A, ZNF37A, ANKRD20A19P, ZNF285, ADCY2, TECRL, ZNF506, CSPG4P12, STRC, ZBTB8B, SLC26A8, RNF222, HYDIN, CRX, MORC4, KRT18P59, ABCA9, GLB1L3, TPTE2P2, TSPAN10, ANKLE1, VN2R3P, CEP89

Transcription factor: L3MBTL4 (L3MBTL histone methyl-lysine binding protein 4)
